microRNA set: relaxation of smooth muscle (GO:0044557)
Species: Rattus norvegicus
Database: miEAA, GO Annotations indirect mature

microRNAs (1):
- rno-miR-1-3p
